Rhizobium johnstonii 3841: curated Gene Ontology annotations
Source: UniProt-GOA
Evidence codes: EXP inferred from experiment; IC inferred by curator; IDA direct assay; IMP mutant phenotype; ISS sequence or structural similarity

L-glutamate import (biological process, GO:0051938)
- aapJ (General L-amino acid-binding periplasmic protein AapJ): involved in, IMP PMID:19597156

L-leucine transport (biological process, GO:0015820)
- braC3 (Leu/Ile/Val-binding protein BraC3): involved in, IMP PMID:19597156
- aapJ: involved in, IMP PMID:19597156

amino acid import (biological process, GO:0043090)
- braC3: involved in, IMP PMID:19597156
- aapJ: involved in, IMP PMID:19597156

branched-chain amino acid transport (biological process, GO:0015803)
- braC3: involved in, IMP PMID:19597156

galactitol metabolic process (biological process, GO:0019402)
- gdh (Galactitol 2-dehydrogenase): involved in, IDA PMID:24731824

isoleucine transport (biological process, GO:0015818)
- braC3: involved in, IMP PMID:19597156
- aapJ: involved in, IMP PMID:19597156

lipopolysaccharide biosynthetic process (biological process, GO:0009103)
- rgtB (Lipopolysaccharide core galacturonosyltransferase RgtB): involved in, IMP PMID:22110131
- rgtE (Dodecaprenyl-phosphate galacturonate synthase): involved in, IMP PMID:22110131
- rgtA (Lipopolysaccharide core galacturonosyltransferase RgtA): involved in, IMP PMID:22110131
- rgtD (Lipid A galacturonosyltransferase RgtD): involved in, IMP PMID:22110131
- rgtC (Lipopolysaccharide core galacturonosyltransferase RgtC): involved in, IMP PMID:22110131

phospholipid biosynthetic process (biological process, GO:0008654)
- pcs (Phosphatidylcholine synthase): involved in, IDA PMID:14663079

valine transport (biological process, GO:0015829)
- braC3: involved in, IMP PMID:19597156
- aapJ: involved in, IMP PMID:19597156

L-leucine binding (molecular function, GO:0070728)
- aapJ: enables, IC PMID:19597156

acyl-L-homoserine-lactone lactonohydrolase activity (molecular function, GO:0102007)
- attM (N-acyl homoserine lactonase AttM): enables, ISS

biuret amidohydrolase activity (molecular function, GO:0018750)
- biuH (Biuret amidohydrolase): enables, EXP PMID:21897878; enables, EXP PMID:29425231

cyanuric acid amidohydrolase activity (molecular function, GO:0018753)
- pRL100353 (Cyanuric acid amidohydrolase): enables, EXP PMID:22730121

cysteine-S-conjugate beta-lyase activity (molecular function, GO:0047804)
- metC (Putative cystathionine beta-lyase): enables, ISS

galactitol 2-dehydrogenase activity (molecular function, GO:0047713)
- gdh: enables, IDA PMID:24731824

galactosyltransferase activity (molecular function, GO:0008378)
- rgtA: enables, IDA PMID:22110131

glutamate binding (molecular function, GO:0016595)
- aapJ: enables, IC PMID:19597156

hexosyltransferase activity (molecular function, GO:0016758)
- rgtB: enables, IMP PMID:22110131
- rgtA: enables, IMP PMID:22110131
- rgtD: enables, IMP PMID:22110131
- rgtC: enables, IMP PMID:22110131

phosphatidylcholine synthase activity (molecular function, GO:0050520)
- pcs: enables, IDA PMID:14663079

protein homodimerization activity (molecular function, GO:0042803)
- hemF (Oxygen-dependent coproporphyrinogen-III oxidase): enables, ISS

ATP-binding cassette (ABC) transporter complex, substrate-binding subunit-containing (cellular component, GO:0055052)
- braC3: part of, IMP PMID:19597156
- aapJ: part of, IMP PMID:19597156

extracellular region (cellular component, GO:0005576)
- rapA2 (Calcium-binding lectin RapA2): located in, EXP PMID:18230162

plasma membrane (cellular component, GO:0005886)
- pcs: located in, ISS
